Organism: Caenorhabditis elegans
Source: WormBase phenotype annotations

Genes whose perturbation gives this phenotype (2):
- dex-1 (Dendrite extension defective protein 1): (allele) WBPaper00055692
- dyf-7 (Protein dyf-7): (allele) WBPaper00055692

Phenotype: pharynx ingressed
Animals exhibit a pharynx that recedes into the animal's interior such that the animal cannot feed.
Identifier: WBPhenotype:0002633
Synonyms: Pin
Parent terms: is a pharynx unattached
